Organism: Drosophila melanogaster
Source: Gene Ontology annotations
Aspect: molecular function
Evidence codes: IBA biological aspect of ancestor; IDA direct assay; IMP mutant phenotype; ISS sequence or structural similarity

Genes annotated directly (16):
- ADD1 (ADD domain-containing protein 1): enables, IDA PMID:24990964; IBA
- Elys (elys): enables, IDA PMID:28366641
- kipf (kipferl): enables, IDA PMID:36193674
- Mgtor (Megator): enables, IDA PMID:20174442
- mTor (mechanistic Target of rapamycin): enables, IDA PMID:29186112
- nclb (no child left behind): enables, IMP PMID:21752937; IBA
- NSD (Nuclear receptor binding SET domain protein): enables, IDA PMID:24990964
- Nup153 (Nucleoporin 153kD): enables, IDA PMID:20174442
- Nup50 (Nucleoporin 50kD): enables, IMP PMID:20144760
- Nup62 (Nucleoporin 62kD): enables, IMP PMID:20144760
- Nup93-1 (Nucleoporin 93kD-1): enables, IDA PMID:28366641
- Nup98-96 (Nucleoporin 98-96kD): enables, IMP PMID:20144760; IDA PMID:28366641; IDA PMID:28472469
- pho (pleiohomeotic): enables, IDA PMID:17921257
- piwi (P-element induced wimpy testis): enables, IDA PMID:28472469
- Smox (Smad on X): enables, IDA PMID:24244197; IDA PMID:28315837
- SoxN (SoxNeuro): enables, IDA PMID:16979619

Genes annotated directly: enables, IBA (9):
CG3491, Chrac-14, Kdm3, MAN1, nej, sno, Su(z)12, Utx, Wbp2

Genes annotated directly: enables, ISS (23):
- His1:CG31617 (histone H1)
- His1:CG33801 (histone H1)
- His1:CG33804 (histone H1)
- His1:CG33807 (histone H1)
- His1:CG33810 (histone H1)
- His1:CG33813 (histone H1)
- His1:CG33816 (histone H1)
- His1:CG33819 (histone H1)
- His1:CG33822 (histone H1)
- His1:CG33825 (histone H1)
- His1:CG33828 (histone H1)
- His1:CG33831 (histone H1)
- His1:CG33834 (histone H1)
- His1:CG33837 (histone H1)
- His1:CG33840 (histone H1)
- His1:CG33843 (histone H1)
- His1:CG33846 (histone H1)
- His1:CG33849 (histone H1)
- His1:CG33852 (histone H1)
- His1:CG33855 (histone H1)
- His1:CG33858 (histone H1)
- His1:CG33861 (histone H1)
- His1:CG33864 (histone H1)

Further genes annotated to more specific terms (44):
- BEAF-32 (Boundary element-associated factor of 32kD)
- CG11504 (uncharacterized protein)
- CG1603 (uncharacterized protein)
- Cp190 (Centrosomal protein 190kD)
- CTCF (CTCF)
- dwg (deformed wings)
- e(y)2 (enhancer of yellow 2)
- e(y)2b (enhancer of yellow 2b)
- Elba1 (Early boundary activity 1)
- Elba2 (Early boundary activity 2)
- HIPP1 (HP1 and insulator partner protein 1)
- His3:CG31613 (histone H3)
- His3:CG33803 (histone H3)
- His3:CG33806 (histone H3)
- His3:CG33809 (histone H3)
- His3:CG33812 (histone H3)
- His3:CG33815 (histone H3)
- His3:CG33818 (histone H3)
- His3:CG33821 (histone H3)
- His3:CG33824 (histone H3)
- His3:CG33827 (histone H3)
- His3:CG33830 (histone H3)
- His3:CG33833 (histone H3)
- His3:CG33836 (histone H3)
- His3:CG33839 (histone H3)
- His3:CG33842 (histone H3)
- His3:CG33845 (histone H3)
- His3:CG33848 (histone H3)
- His3:CG33851 (histone H3)
- His3:CG33854 (histone H3)
- His3:CG33857 (histone H3)
- His3:CG33860 (histone H3)
- His3:CG33863 (histone H3)
- His3:CG33866 (histone H3)
- Ibf1 (Insulator binding factor 1)
- Ibf2 (Insulator binding factor 2)
- insv (insensitive)
- l(3)mbt (lethal (3) malignant brain tumor)
- pita (pita)
- Ssrp (Structure specific recognition protein)
- su(Hw) (suppressor of Hairy wing)
- Trl (Trithorax-like)
- ZIPIC (Zinc-finger protein interacting with CP190)
- zld (zelda)

GO term: chromatin DNA binding
Binding to DNA that is assembled into chromatin.
Identifier: GO:0031490
Parent terms: is a DNA binding; is a chromatin binding
Child terms with annotated genes: nucleosomal DNA binding (47); chromatin insulator sequence binding (17); chromatin loop anchoring activity (4)
